centrosome localization
Homo sapiens, Harmonizome dataset GO Biological Process Annotations

Any process in which a centrosome is transported to, and/or maintained in, a specific location within the cell. (Gene Ontology, GO_0051642)

Link: http://amigo.geneontology.org/amigo/term/GO:0051642
Set type: biological process
Association: gene-biological process associations from curated gene annotations
Measurement: association by literature curation

Genes (12):
- AURKA (aurora kinase A)
- DYNC1LI2 (dynein cytoplasmic 1 light intermediate chain 2)
- IFT20 (intraflagellar transport 20)
- INTS13 (integrator complex subunit 13)
- NDE1 (nudE neurodevelopment protein 1)
- NDEL1 (nudE neurodevelopment protein 1 like 1)
- NIN (ninein)
- NUBP1 (NUBP iron-sulfur cluster assembly factor 1, cytosolic)
- PARD3 (par-3 family cell polarity regulator)
- PLXNA2 (plexin A2)
- SUN2 (Sad1 and UNC84 domain containing 2)
- SYNE2 (spectrin repeat containing nuclear envelope protein 2)
